Set: cellular lipid metabolic process (GO:0044255)
Species: Drosophila melanogaster
Database: FlyEnrichr library GO Biological Process GeneRIF Predicted zscore
Set type: genes predicted for the term from their co-expression with genes already linked to it

Genes (66):
- Lsd-1 (Lipid storage droplet-1)
- wkd (whacked)
- GNBP3 (Gram-negative bacteria binding protein 3)
- D2hgdh (D-2-hydroxyglutaric acid dehydrogenase)
- fon (fondue)
- Adh (Alcohol dehydrogenase)
- t (tan)
- Eno (Enolase)
- Gba1b (Glucocerebrosidase 1b)
- comt (comatose)
- Nha2 (Na[+]/H[+] hydrogen antiporter 2)
- Aldh (Aldehyde dehydrogenase)
- modSP (modular serine protease)
- Cds (CDP-diacylglycerol synthase)
- Rift (Riboflavin transporter)
- eas (easily shocked)
- Tps1 (Trehalose-6-phosphate synthase 1)
- Idgf4 (Imaginal disc growth factor 4)
- Iris (iris)
- stmA (stambha A)
- ltl (larval translucida)
- dsb (debris buster)
- betaTub97EF (beta-Tubulin at 97EF)
- pug (pugilist)
- Indy (I'm not dead yet)
- whd (withered)
- Men (Malic enzyme)
- Idh (Isocitrate dehydrogenase)
- AkhR (Adipokinetic hormone receptor)
- SPE (Spatzle-Processing Enzyme)
- Lpin (Lipin)
- Marf (Mitochondrial assembly regulatory factor)
- cry (cryptochrome)
- nec (necrotic)
- Rab9 (Rab9)
- Kank (kank)
- Idgf2 (Imaginal disc growth factor 2)
- Ncc69 (sodium chloride cotransporter 69)
- speck (speck)
- Pink1 (PTEN-induced putative kinase 1)
- mxt (mextli)
- bgm (bubblegum)
- Nep4 (Neprilysin 4)
- bdl (borderless)
- ACC (Acetyl-CoA carboxylase)
- List (Lithium-inducible SLC6 transporter)
- Spn42Dd (Serpin 42Dd)
- Gpdh1 (Glycerol-3-phosphate dehydrogenase 1)
- Amph (Amphiphysin)
- Efr (ER GDP-fucose transporter)
- Mtpbeta (Mitochondrial trifunctional protein beta subunit)
- LpR1 (Lipophorin receptor 1)
- tsl (torso-like)
- daw (dawdle)
- Desat1 (Desaturase 1)
- wit (wishful thinking)
- Lip4 (Lipase 4)
- mino (minotaur)
- gzl (godzilla E3 ubiquitin protein ligase)
- anchor (anchor)
- PGRP-LC (Peptidoglycan recognition protein LC)
- loqs (loquacious)
- Tg (Transglutaminase)
- Irk2 (Inwardly rectifying potassium channel 2)
- Acsl (Acyl-CoA synthetase long-chain)
- fbl (fumble)
